# FAM136A

Organism: Homo sapiens
Source: miEAA, miRTarBase mature

microRNAs (40):
- hsa-let-7b-5p
- hsa-miR-192-5p
- hsa-miR-21-5p
- hsa-miR-26b-5p
- hsa-miR-27a-3p
- hsa-miR-27b-3p
- hsa-miR-3117-5p
- hsa-miR-342-5p
- hsa-miR-3688-3p
- hsa-miR-4426
- hsa-miR-4494
- hsa-miR-4647
- hsa-miR-4651
- hsa-miR-4662b
- hsa-miR-4664-5p
- hsa-miR-4722-3p
- hsa-miR-490-3p
- hsa-miR-499b-5p
- hsa-miR-513a-5p
- hsa-miR-541-3p
- hsa-miR-590-5p
- hsa-miR-6077
- hsa-miR-608
- hsa-miR-618
- hsa-miR-649
- hsa-miR-654-5p
- hsa-miR-6727-3p
- hsa-miR-6737-5p
- hsa-miR-6742-5p
- hsa-miR-6747-5p
- hsa-miR-6769a-5p
- hsa-miR-6769b-5p
- hsa-miR-6790-3p
- hsa-miR-6812-5p
- hsa-miR-6819-5p
- hsa-miR-6821-3p
- hsa-miR-7-5p
- hsa-miR-92a-2-5p
- hsa-miR-92a-3p
- hsa-miR-9500
